Organism: Caenorhabditis elegans
Source: WormEnrichr library GO Biological Process GeneRIF Predicted zscore
Set type: genes predicted for the term from their co-expression with genes already linked to it

Genes (200):
adr-1, afd-1, ama-1, ani-1, apc-1, apc-17, arid-1, aspm-1, athp-1, atm-1, attf-2, attf-3, B0511.12, baz-2, bet-2, bltp-2, bmk-1, C06B8.7, C32D5.10, C35E7.5, C50F2.2, cam-1, capg-1, cbp-1, ccar-1,
ccr-4, cdc-25.2, cdc-5L, cdh-4, cdl-1, cec-5, cec-8, ced-9, chd-3, chd-7, chdp-1, cht-1, cip-2A, citk-1, citk-2, cmtr-1, cnt-2, coh-1, cpsf-1, csk-1, cyk-1, cyk-4, dcr-1, dhc-1, dna-2,
dnc-1, dog-1, dpy-21, dpy-26, dpy-27, dpy-28, eel-1, egl-27, emb-5, epc-1, evl-14, F12F6.1, F44F1.6, F46H5.4, F53H1.4, F54B3.1, fbxc-51, fcd-2, gcn-2, gei-4, gei-6, gei-8, gex-2, gpr-2, gsox-1,
hcp-4, hcp-6, him-1, hmp-1, hmr-1, hrpa-1, hrpr-1, htz-1, icp-1, inx-3, isw-1, jmjd-1.2, jmjd-2, kle-2, klp-19, knl-2, lat-1, let-418, let-502, let-526, let-711, let-765, lex-1, lin-13, lin-36,
lin-38, lin-49, magu-1, mask-1, mcd-1, mel-11, mel-28, mep-1, mes-3, mes-4, mig-38, mrck-1, nfi-1, nmy-2, noca-1, npp-10, npp-21, npp-3, npp-6, npp-8, nrd-1, pbrm-1, pcmd-1, phf-10, picd-1,
pig-1, pis-1, pola-1, pole-1, pop-1, ppm-1.D, pqe-1, pqn-41, pqn-59, pqn-80, pqn-87, prp-8, pygo-1, rbm-26, rbr-2, rga-4, rgr-1, rha-1, rig-4, rod-1, rrf-3, sam-10, sas-1, sas-7, scc-1,
scc-2, scc-3, sdc-1, set-16, set-2, set-9, sftb-1, sin-3, smc-3, smc-4, smc-6, smgl-2, smrd-1, snpc-4, snrp-200, sop-3, spat-3, spdl-1, spr-5, spt-5, src-1, ssl-1, sur-2, swsn-1, swsn-4,
swsn-7, sys-1, T24B8.7, taf-2, tam-1, tebp-1, teg-4, ten-1, thoc-2, tim-1, top-2, tres-1, trr-1, ubr-5, unc-40, unc-71, usp-48, vab-1, wnk-1, xnp-1, xpo-1, Y48G1C.8, Y53F4B.9, zen-4, zyg-9

Gene list: microtubule polymerization (GO:0046785)
